vascular wound healing
Homo sapiens, Harmonizome dataset GO Biological Process Annotations 2025

Blood vessel formation when new vessels emerge from the proliferation of pre-existing blood vessels and contribute to the series of events that restore integrity to damaged vasculature. (Gene Ontology, GO_0061042)

Link: http://amigo.geneontology.org/amigo/term/GO:0061042
Set type: biological process
Association: gene-biological process associations from curated gene annotations
Measurement: association by literature curation

Genes (7):
ADIPOR2 CD34 GATA2 KDR MCAM NDNF VEGFA
